Organism: Homo sapiens
Source: Harmonizome dataset NURSA Protein-Protein Interactions
Set type: interacting protein
Association: protein-protein associations by co-occurrence of proteins in complexes recovered using IP-MS
Measurement: protein complex by immuno-precipitation followed by mass spectrometry

Genes (2):
CNOT3, CNOT10

Gene list: CNOT7
CCR4-NOT transcription complex, subunit 7. The protein encoded by this gene binds to an anti-proliferative protein, B-cell translocation protein 1, which negatively regulates cell proliferation. Binding of the two proteins, which is driven by phosphorylation of the anti-proliferative protein, causes signaling events in cell division that lead to changes in cell proliferation associated with cell-cell contact. The encoded protein downregulates the innate immune response and therefore provides a therapeutic target for enhancing its antimicrobial activity against foreign agents. Alternate splicing of this gene results in two transcript variants encoding different isoforms. [provided by RefSeq, Sep 2014] (NCBI Entrez Gene Database, 29883)
Link: http://www.ncbi.nlm.nih.gov/gene/29883
